Disease: combined saposin deficiency
Species: Drosophila melanogaster
Database: Alliance of Genome Resources disease annotations
Description: A sphingolipidosis characterized by absence of expression of both isoforms of PSAP (SAP1 and SAP2) resulting in hepatosplenomegaly and severe neurological disease that has material basis in homozygous or compound heterozygous mutation in PSAP on 10q22.1.
Identifier: DOID:0111330
Synonyms: COMBINED PSAP DEFICIENCY; combined SAP deficiency; encephalopathy due to prosaposin deficiency; prosaposin deficiency; PSAPD; SPHINGOLIPID ACTIVATOR PROTEIN 1 DEFICIENCY
Parent terms: is a metachromatic leukodystrophy
Evidence codes: IEA electronic annotation

Associated genes (1):
- Sap-r (Saposin-related): implicated, CEC (PBac{RB}Sap-r<e01294>) PMID:27913291; CEC (Sap-r<2.2>) PMID:28389479; CEC (Sap-r<C27>) PMID:27913291; 1 more | implicated via orthology, IEA based on PSAP (Hsa), Psap (Mmu)
